# fatty acid omega-1 hydroxylase activity

Organism: Macaca mulatta
Source: Gene Ontology annotations
Aspect: molecular function
Evidence codes: IEA electronic annotation

Catalysis of the reaction: an (omega-1)-ethyl fatty acid + O2 + reduced [NADPH--hemoprotein reductase] = an (omega-1)-hydroxy fatty acid + H+ + H2O + oxidized [NADPH--hemoprotein reductase].

Genes annotated directly (2):
- CYP1A1 (cytochrome P450 family 1 subfamily A member 1): enables, IEA
- LOC678688 (cytochrome P450 family 2 subfamily E member 1): enables, IEA

Identifier: GO:0120502
Parent terms: is a oxidoreductase activity, acting on paired donors, with incorporation or reduction of molecular oxygen, reduced flavin or flavoprotein as one donor, and incorporation of one atom of oxygen
Child terms with annotated genes: long-chain fatty acid omega-1 hydroxylase activity (1)
